Organism: Xenopus tropicalis
Source: Gene Ontology annotations
Aspect: biological process
Evidence codes: IBA biological aspect of ancestor

Genes annotated directly: involved in, IBA (5):
cat.3, LOC100494804, cat, gpx1, cat.2

Further genes annotated to more specific terms (1):
oser1

GO term: response to hydrogen peroxide
Any process that results in a change in state or activity of a cell or an organism (in terms of movement, secretion, enzyme production, gene expression, etc.) as a result of a hydrogen peroxide (H2O2) stimulus.
Identifier: GO:0042542
Parent terms: is a response to reactive oxygen species
Child terms with annotated genes: cellular response to hydrogen peroxide (1)
